Relations of Homo sapiens DUS3L in curated interaction databases, through Pathway Commons

DUS3L interacts with ACAT1 (BioGRID) [PMID 26344197]; ACBD3 (BioGRID) [PMID 22863883]; APP (BioGRID) [PMID 21832049]; ARHGEF40 (IntAct/BioGRID) [PMID 32203420]; ARSG (BioGRID) [PMID 33961781]; AVIL (IntAct/BioGRID) [PMID 28514442, 33961781]; BCAT1 (BioGRID) [PMID 22863883]; C1QL4 (IntAct/BioGRID) [PMID 28514442, 33961781]; CALU (BioGRID) [PMID 22863883]; CDC16 (IntAct/BioGRID) [PMID 28514442, 33961781]; CDC37 (IntAct) [PMID 22939624]; CUL3 (BioGRID) [PMID 35563538]; DPP9 (BioGRID) [PMID 22863883]; ECT2 (BioGRID) [PMID 31586073]; EEF2K (BioGRID) [PMID 22863883]; EFTUD2 (BioGRID) [PMID 22863883]; EIF1AD (BioGRID) [PMID 33961781]; EIF2A (BioGRID) [PMID 26344197]; EP300 (BioGRID) [PMID 33742100]; GPIHBP1 (BioGRID) [PMID 33961781]; GTF2F1 (BioGRID) [PMID 22863883]; HECW2 (BioGRID) [PMID 24163370]; HNRNPCL2 (BioGRID) [PMID 33961781]; HULC (BioGRID) [PMID 32572027]; IGF1R (IntAct/BioGRID) [PMID 35384245].
DUS3L interacts with ISCA1 (BioGRID) [PMID 33961781]; KLHL10 (BioGRID) [PMID 33961781]; LARP7 (BioGRID) [PMID 29845934]; LMNA (BioGRID) [PMID 24623722]; MYC (BioGRID) [PMID 29467282]; NAA11 (BioGRID) [PMID 33961781]; NCAPH2 (IntAct/BioGRID) [PMID 28514442, 33961781]; OPTN (IntAct) [PMID 32814053]; PLEKHA4 (BioGRID) [PMID 31091453]; PLEKHG4B (IntAct/BioGRID) [PMID 32203420]; PPP4R1L (BioGRID) [PMID 33961781]; PRKAR1B (BioGRID) [PMID 22863883]; PRKN (BioGRID) [PMID 35256949]; PTGES3 (BioGRID) [PMID 33961781]; RECQL4 (BioGRID) [PMID 29229926]; RPRD1B (BioGRID) [PMID 22863883]; SARS1 (IntAct/BioGRID) [PMID 22863883, 26186194, 28514442, 33961781]; SEC23A (BioGRID) [PMID 22863883]; SERPINE2 (BioGRID) [PMID 22863883]; SNF8 (BioGRID) [PMID 22863883]; SSB (BioGRID) [PMID 35271311]; TCEA1 (BioGRID) [PMID 26344197]; TIPARP (BioGRID) [PMID 35439318]; TRADD (IntAct/BioGRID) [PMID 30561431]; TRIM67 (BioGRID) [PMID 36215168].
DUS3L interacts with TRMT6 (BioGRID) [PMID 26344197]; WDR36 (BioGRID) [PMID 26344197]; XPO5 (BioGRID) [PMID 22863883]; ZRANB1 (BioGRID) [PMID 35944360].